sperm head
Macaca mulatta, Gene Ontology annotations

The part of the late spermatid or spermatozoon that contains the nucleus and acrosome.

Identifier: GO:0061827
Parent terms: is a cellular anatomical structure
Child terms with annotated genes: sperm head plasma membrane (13)
Aspect: cellular component
Evidence codes: IBA biological aspect of ancestor; IEA electronic annotation

Genes annotated directly (1):
- CST11 (cystatin 11): is active in, IBA | located in, IEA

Genes annotated directly: located in, IEA (10):
ACTL9, ALDOA, CAPZA3, CYLC1, DEFB132, PLCZ1, SCAPER, TACR1, TACR2, WBP2NL

Genes annotated directly: is active in, IEA (4):
- PMFBP1 (polyamine modulated factor 1 binding protein 1)
- GARIN3 (golgi associated RAB2B interactor family member 3)
- GARIN4 (golgi associated RAB2 interactor family member 4)
- SPINLW1 (epididymal peptidase inhibitor)

Further genes annotated to more specific terms (13):
OPN4 ADAM21 LOC709999 A0A1D5QP04 LOC713573 ADAM30 ADAM20 A0A5F7ZIX6 RHO ADAM29 ADAM1 LOC114679594 LOC713632
